Organism: Mus musculus
Source: TFLink, small-scale evidence

Targets (10):
- Alb (albumin): inferred by curator [TRRUST]; PMID 29087512, 16452305
- Birc5 (baculoviral IAP repeat-containing 5): inferred by curator [TRRUST]; PMID 15271987, 29087512
- Brca1 (breast cancer 1, early onset): inferred by curator [TRRUST]; PMID 21701264, 29087512
- Ccna2 (cyclin A2): inferred by curator [TRRUST]; PMID 15077161, 29087512
- Cdc25a (cell division cycle 25A): inferred by curator [TRRUST]; PMID 29087512, 10969803
- Cdk2 (cyclin dependent kinase 2): inferred by curator [TRRUST]; PMID 16880527, 29087512
- Pcna (proliferating cell nuclear antigen): inferred by curator [TRRUST]; PMID 29087512, 9823308
- Rad51 (RAD51 recombinase): inferred by curator [TRRUST]; PMID 21701264, 29087512
- Sox2 (SRY (sex determining region Y)-box 2): inferred by curator [TRRUST]; PMID 29087512, 25576924
- Stmn1 (stathmin 1): inferred by curator [TRRUST]; PMID 12446714, 29087512

Transcription factor: Rbl2 (RB transcriptional corepressor like 2)
